# ketamine

Organism: Homo sapiens
Source: DSigDB
Evidence: ChEMBL activity

Targets (2):
- GRIN2A (glutamate ionotropic receptor NMDA type subunit 2A)
- GRIN1 (glutamate ionotropic receptor NMDA type subunit 1)
